Organism: Homo sapiens
Source: Enrichr library PheWeb 2019
Set type: genes mapped to variants associated with a trait
Resource: http://pheweb.sph.umich.edu/

Genes (16):
- USP48 (ubiquitin specific peptidase 48)
- VWA5A (von Willebrand factor A domain containing 5A)
- CSMD1 (CUB and Sushi multiple domains 1)
- BACH2 (BACH transcriptional regulator 2)
- PRKN (parkin RBR E3 ubiquitin protein ligase)
- FRG1 (FSHD region gene 1)
- NRXN3 (neurexin 3)
- ADRA2A (adrenoceptor alpha 2A)
- RAP1GAP (RAP1 GTPase activating protein)
- FAM20C (FAM20C golgi associated secretory pathway kinase)
- SNX30 (sorting nexin family member 30)
- SLC46A2 (solute carrier family 46 member 2)
- UBE2K (ubiquitin conjugating enzyme E2 K)
- LAIR1 (leukocyte associated immunoglobulin like receptor 1)
- FGF1 (fibroblast growth factor 1)
- MTUS2 (microtubule associated scaffold protein 2)

Gene list: Abnormal results of other function studies (bladder, pancreas, placenta, spleen, etc)
